microRNA set: RP11-109N23.4
Species: Homo sapiens
Database: miEAA, NPInter mature

microRNAs (3):
hsa-miR-136-3p, hsa-miR-31-5p, hsa-miR-7-2-3p
